# GO0017150 trna dihydrouridine synthase activity

Organism: Mus musculus
Source: miEAA, miRWalk GO mature

microRNAs (1):
mmu-miR-125b-5p
